hyp13
Caenorhabditis elegans, WormBase anatomy annotations

male-specific, bi-nucleated hypodermal cell formed by the sisters of T.

Identifier: WBbt:0007853
Parent terms: is a male-specific; is a hypodermal cell; is a syncytium

Genes expressed here (2):
- bli-1 (Cuticle collagen bli-1): WBPaper00066976
- dmd-3 (Doublesex- and mab-3-related transcription factor dmd-3): WBPaper00031953
